Organism: Xenopus laevis
Source: Alliance of Genome Resources disease annotations
Evidence codes: IEA electronic annotation

Associated genes (6):
- cacna1s.L (calcium channel, voltage-dependent, L type, alpha 1S subunit L homeolog): implicated via orthology, IEA based on CACNA1S (Hsa)
- cacna1s.S (calcium channel, voltage-dependent, L type, alpha 1S subunit S homeolog): implicated via orthology, IEA based on CACNA1S (Hsa)
- kcne3.L (potassium channel, voltage gated subfamily E regulatory beta subunit 3 L homeolog): implicated via orthology, IEA based on KCNE3 (Hsa)
- kcne3.S (potassium channel, voltage gated subfamily E regulatory beta subunit 3 S homeolog): implicated via orthology, IEA based on KCNE3 (Hsa)
- scn4a.L (sodium channel, voltage gated, type IV alpha subunit L homeolog): implicated via orthology, IEA based on SCN4A (Hsa)
- scn4a.S (sodium channel, voltage gated, type IV alpha subunit S homeolog): implicated via orthology, IEA based on SCN4A (Hsa)

Disease: hypokalemic periodic paralysis
An autosomal dominant familial disorder characterized by recurrent episodes of skeletal muscle weakness associated with falls in serum potassium levels. The condition usually presents in the first or second decade of life with attacks of trunk and leg paresis during sleep or shortly after awakening. Symptoms may persist for hours to days and generally are precipitated by exercise or a meal high in carbohydrates. (Adams et al., Principles of Neurology, 6th ed, p1483)
Identifier: DOID:14452
Synonyms: familial hypokalemic periodic paralysis; familial periodic paralysis; HOKPP; HYPOKPP; HYPOPP; Periodic Paralysis- Hypokalemics
Parent terms: is a familial periodic paralysis
